Gene set: Aplasia/Hypoplasia of the skin
Species: Homo sapiens
Database: Enrichr library DisGeNET
Set type: genes associated with a disease
Resource: https://www.disgenet.org

Genes (23):
- NHP2 (NHP2 ribonucleoprotein)
- SLC29A3 (solute carrier family 29 member 3)
- DKC1 (dyskerin pseudouridine synthase 1)
- NOP10 (NOP10 ribonucleoprotein)
- KRAS (KRas proto-oncogene, GTPase)
- RTEL1 (regulator of telomere elongation helicase 1)
- TP63 (tumor protein p63)
- WRAP53 (WD repeat containing antisense to TP53)
- PARN (poly(A)-specific ribonuclease)
- MVK (mevalonate kinase)
- CHRNG (cholinergic receptor nicotinic gamma subunit)
- ANTXR2 (ANTXR cell adhesion molecule 2)
- PMVK (phosphomevalonate kinase)
- TINF2 (TERF1 interacting nuclear factor 2)
- PTDSS1 (phosphatidylserine synthase 1)
- TERT (telomerase reverse transcriptase)
- TERC (telomerase RNA component)
- FERMT1 (FERM domain containing kindlin 1)
- USB1 (U6 snRNA biogenesis phosphodiesterase 1)
- WRN (WRN RecQ like helicase)
- TWIST2 (twist family bHLH transcription factor 2)
- CTC1 (CST telomere replication complex component 1)
- SMO (smoothened, frizzled class receptor)
